Organism: Homo sapiens
Source: Harmonizome dataset CORUM Protein Complexes
Set type: protein complex
Association: protein-protein complex associations from curated complexes
Measurement: association by literature curation

Genes (36):
PSMA1, PSMA2, PSMA3, PSMA4, PSMA5, PSMA6, PSMA7, PSMB1, PSMB2, PSMB3, PSMB4, PSMB5, PSMB6, PSMB7, PSMC1, PSMC2, PSMC3, PSMC4, PSMC5, PSMC6, PSMD1, PSMD10, PSMD11, PSMD12, PSMD13,
PSMD14, PSMD2, PSMD3, PSMD4, PSMD5, PSMD6, PSMD7, PSMD8, PSMD9, PSME1, PSME2

Set: PA700-20S-PA28 complex
Link: http://mips.helmholtz-muenchen.de/genre/proj/corum/complexdetails.html?id=193
